Organism: Homo sapiens
Source: DoRothEA, low-confidence levels D and E
Confidence scale: A (highest, curated) to E (lowest, predicted from motifs or co-expression)

Confidence D, negative mode of regulation (14):
- BIRC5 (baculoviral IAP repeat containing 5)
- BMP2 (bone morphogenetic protein 2)
- CASP8 (caspase 8)
- CDH1 (cadherin 1)
- CDKN2A (cyclin dependent kinase inhibitor 2A)
- CXCR4 (C-X-C motif chemokine receptor 4)
- GAD1 (glutamate decarboxylase 1)
- IL3 (interleukin 3)
- IL32 (interleukin 32)
- MBD2 (methyl-CpG binding domain protein 2)
- RB1 (RB transcriptional corepressor 1)
- RELN (reelin)
- TIMP3 (TIMP metallopeptidase inhibitor 3)
- TNFRSF10B (TNF receptor superfamily member 10b)

Confidence D, positive mode of regulation (34):
ACTB, BAG1, BMPR1B, CDKN2B, EPCAM, EPDR1, EPM2AIP1, ESR1, GATA4, GATA5, HDAC1, KIR2DL3, MGMT, MLH1, MSH2, MYC, MYL6, MYL6B, PLEKHA6, PROM1, PTN, RASSF1, RGS10, RPL10A, RPL13,
RUNX3, SFRP1, SFRP2, SFRP4, SFRP5, SLC7A11, TERT, TP53, VEGFA

Transcription factor: DNMT1 (DNA methyltransferase 1)
